Organism: Mus musculus
Source: Gene Ontology annotations
Aspect: molecular function
Evidence codes: IEA electronic annotation; ISO sequence orthology; ISS sequence or structural similarity

Genes annotated directly (1):
- Hk1 (hexokinase 1): enables, ISS; IEA; ISO

GO term: glucosamine kinase activity
Catalysis of the reaction: ATP + D-glucosamine = ADP + D-glucosamine 6-phosphate + H+.
Identifier: GO:0047931
Parent terms: is a kinase activity; is a phosphotransferase activity, alcohol group as acceptor
